# apyrase activity

Organism: Gallus gallus
Source: Gene Ontology annotations
Aspect: molecular function
Evidence codes: IDA direct assay; IEA electronic annotation; ISS sequence or structural similarity

Catalysis of the reaction: a ribonucleoside 5'-triphosphate + 2 H2O = a ribonucleoside 5'-phosphate + 2 phosphate. This reaction consists of two distinct successive phosphate-releasing steps, with NDPs as intermediates. Apyrases are active against both di- and triphosphate nucleotides (NDPs and NTPs) and hydrolyze NTPs to nucleotide monophosphates (NMPs).

Genes annotated directly (5):
- ENTPD1 (ectonucleoside triphosphate diphosphohydrolase 1): enables, IEA
- ENTPD8 (ectonucleoside triphosphate diphosphohydrolase 8): enables, IDA PMID:11985621; IDA PMID:16101300; IEA
- ENTPD3 (ectonucleoside triphosphate diphosphohydrolase 3): enables, IEA
- ENTPD2 (ectonucleoside triphosphate diphosphohydrolase 2): enables, IEA; ISS
- ENTPD8L1 (ectonucleoside triphosphate diphosphohydrolase 8 like 1): enables, IEA

Identifier: GO:0004050
Parent terms: is a pyrophosphatase activity
